Organism: Danio rerio
Source: FishEnrichr library Phenotype GeneRIF Predicted zscore
Set type: genes predicted for the term from their co-expression with genes already linked to it

Genes (101):
abcc6a, agt, ahr2, angptl2b, apoc1, aqp3a, aqp8a.1, ar, cat, cav1, cd2ap, cdh1, cfl1l, cldn15lb, cldnb, cldne, col10a1a, col1a1a, col1a1b, creb3l2, ctnna1, cxadr, dhh, dhrs9, dio1,
dio2, dlx3b, dock1, dock5, eepd1, enc3, epcam, erbb2, erbb3a, erbb3b, esr2b, f10, fgfr1a, flii, foxq1a, foxq1b, furina, gcm2, gpx4a, grhl1, hamp, heg1, hmgcs1, hsd17b4, igf1,
igf2b, ihha, il6st, ildr1b, itga6b, itgav, itgb3a, itpr3, jag1b, jupa, kdr, klf2b, kremen1, leg1.2, lnx2b, lrp5, lum, met, mmp14a, myh9a, myo1cb, myo5b, net1, nox1, osbpl2b,
pard6gb, piezo1, pkp2, plxnb2a.1, prdm5, ptgs2a, rbp4, rdh1, rhbg, rhoua, runx2b, sdc2, shbg, slc26a2, slc2a2, slco1d1, spint1a, st3gal7, stat3, tfap2c, tjp3, tmprss4a, tp63, trpv4, ttpa,
vclb

Gene set: hepatocyte cell migration
